cardiofaciocutaneous syndrome 3
Homo sapiens, GenCC gene-disease validity submissions

Identifier: MONDO:0014113

Genes (1):
- MAP2K1 (mitogen-activated protein kinase kinase 1): moderate (autosomal dominant, Ambry Genetics); strong (autosomal dominant, Genomics England PanelApp) PMID:21396583 PMID:23321623; strong (autosomal dominant, Labcorp Genetics (formerly Invitae)) PMID:18042262; definitive (autosomal dominant, G2P); 1 more
